Organism: Gallus gallus
Source: miRDB v6.0
Method: targets predicted by MirTarget, scored from 50 to 100; a score above 80 is most likely real

Predicted targets, score 80 to 90 (43):
ADSS1 AMPH ANK3 ATG7 CA2 CDC42BPA CECR1 CHST4 DCLK1 DDX49 EGFR ELK4 ELL2 EPB41L1 GOT2 HOOK3 KALRN KBTBD3 KIF3B LMX1A LSM14A MAP3K13 MIB1 MPPED1 MYLK2
OPA1 PEX11A PHYHIPL PIK3C2A PPP6R2 PRKX RAB39B RAPGEF5 SCN1A SCN2A SCRN1 SEH1L SNAP91 TACR3 TASLL2 TMEM182 TMEM230 ZNF367

Predicted targets, score 90 to 100 (18):
- ACADSB (acyl-CoA dehydrogenase, short/branched chain)
- ANKRA2 (ankyrin repeat family A member 2)
- ARHGAP5 (Rho GTPase activating protein 5)
- BMP10 (bone morphogenetic protein 10)
- CLCN4 (chloride voltage-gated channel 4)
- CLEC19A (C-type lectin domain containing 19A)
- COL8A2 (collagen type VIII alpha 2 chain)
- CTDSPL2 (CTD small phosphatase like 2)
- DKK2 (dickkopf WNT signaling pathway inhibitor 2)
- DST (dystonin)
- HSPB11 (heat shock protein family B (small) member 11)
- MAP4K3 (mitogen-activated protein kinase kinase kinase kinase 3)
- NHSL3 (NHS like 3)
- PAX9 (paired box 9)
- RB1CC1 (RB1 inducible coiled-coil 1)
- SLC4A3 (solute carrier family 4 member 3)
- STXBP5 (syntaxin binding protein 5)
- VSTM4 (V-set and transmembrane domain containing 4)

Transcript models since retired from RefSeq, score 80 or more (49):
- XM_004934965
- XM_004941408
- XM_004949382
- XM_015275786
- XM_015276578
- XM_015277286
- XM_015283508
- XM_015283509
- XM_015283510
- XM_015283511
- XM_015283512
- XM_015283514
- XM_015283515
- XM_015283520
- XM_015284639
- XM_015284640
- XM_015284641
- XM_015284642
- XM_015284643
- XM_015284644
- XM_015284645
- XM_015284647
- XM_015284649
- XM_015284650
- XM_015284651
- XM_015284652
- XM_015284653
- XM_015284654
- XM_015284655
- XM_015284656
- XM_015284658
- XM_015284659
- XM_015284660
- XM_015284661
- XM_015286630
- XM_015287355
- XM_015287980
- XM_015291093
- XM_015291396
- XM_015291398
- XM_015292114
- XM_015292115
- XM_015292715
- XM_015295542
- XM_015296226
- XM_015296227
- XM_015296236
- XM_015296394
- XM_425837

microRNA: gga-miR-1459
